Organism: Rattus norvegicus
Source: Alliance of Genome Resources disease annotations
Evidence codes: IEA electronic annotation

Associated genes (1):
- Bag3 (BAG cochaperone 3): implicated via orthology, IEA based on BAG3 (Hsa)

Disease: Charcot-Marie-Tooth disease axonal type 2JJ
A Charcot-Marie-Tooth disease type 2 that is characterized by adult onset of distal sensory impairment and distal muscle weakness and atrophy predominantly affecting the lower limbs and that has material basis in heterozygous mutation in the BAG3 gene on chromosome 10q26.
Identifier: DOID:0051043
Synonyms: Charcot-Marie-Tooth neuropathy, type 2JJ; CMT2JJ
Parent terms: is a Charcot-Marie-Tooth disease type 2; is a autosomal dominant disease
